Ventral hernia
Homo sapiens, Enrichr library PheWeb 2019

Set type: genes mapped to variants associated with a trait
Resource: http://pheweb.sph.umich.edu/

Genes (21):
- ACSL4 (acyl-CoA synthetase long chain family member 4)
- CHD2 (chromodomain helicase DNA binding protein 2)
- CNGB3 (cyclic nucleotide gated channel subunit beta 3)
- COXFA4 (cytochrome c oxidase associated subunit FA4)
- CYB5A (cytochrome b5 type A)
- DOK5 (docking protein 5)
- FBXL17 (F-box and leucine rich repeat protein 17)
- IQCJ-SCHIP1 (IQCJ-SCHIP1 readthrough)
- KCNT2 (potassium sodium-activated channel subfamily T member 2)
- LRMDA (leucine rich melanocyte differentiation associated)
- LRRK2 (leucine rich repeat kinase 2)
- MORF4L1 (mortality factor 4 like 1)
- OSBPL3 (oxysterol binding protein like 3)
- PHACTR3 (phosphatase and actin regulator 3)
- PRDM16 (PR/SET domain 16)
- RFX4 (regulatory factor X4)
- RIC8B (RIC8 guanine nucleotide exchange factor B)
- RP11-144F15.1
- SLC6A2 (solute carrier family 6 member 2)
- SMYD3 (SET and MYND domain containing 3)
- TRAPPC9 (trafficking protein particle complex subunit 9)
